GO term: ERK1 and ERK2 cascade
Species: Canis lupus familiaris
Database: Gene Ontology annotations
Description: A MAPK cascade containing at least the ERK1 or ERK2 MAP kinases. It starts with the activation of a MAP3K, and the consecutive activation of a MPK2K and of ERK1 or ERK2. The cascade can also contain an additional tier: the upstream MAP4K. The kinases in each tier phosphorylate and activate the kinase in the downstream tier. The ERK1/ERK2 cascade is activated by mitogens, growth factors, G protein-coupled receptors, and results in cellular responses such as cell proliferation, cell differentiation and development.
Identifier: GO:0070371
Synonyms: ERK1 and ERK2 signaling pathway; ERK1 and ERK2 signalling pathway; ERK1/2 cascade; extracellular signal-regulated kinase 1/2 (ERK1/2) cascade; extracellular signal-regulated kinase 1/2 cascade
Parent terms: is a MAPK cascade
Aspect: biological process
Evidence codes: IEA electronic annotation; ISS sequence or structural similarity

Genes annotated directly (1):
- SOX9 (SRY-box transcription factor 9): involved in, ISS

Genes annotated directly: involved in, IEA (13):
- CTSH (cathepsin H)
- EDN1 (endothelin 1)
- EGF (epidermal growth factor)
- FGF10 (fibroblast growth factor 10)
- FGF23 (fibroblast growth factor 23)
- HTR2B (5-hydroxytryptamine receptor 2B)
- ITGAV (integrin subunit alpha V)
- KARS1 (lysyl-tRNA synthetase 1)
- MAP2K2 (mitogen-activated protein kinase kinase 2)
- MAPK1 (mitogen-activated protein kinase 1)
- WNK4 (WNK lysine deficient protein kinase 4)
- ZFP36L1 (ZFP36 ring finger protein like 1)
- ZFP36L2 (ZFP36 ring finger protein like 2)
